# ZNF43 (zinc finger protein 43)

Organism: Homo sapiens
Source: ChEA3 tissue library, all tissues
Content: genes co-expressed with the factor in samples of this tissue

Co-expressed genes (300):
BNIP3P17, ZNF714, LYPLAL1, PTBP2, RP11-493E3.1, RP11-340E6.1, ZNF382, RO60, SRP9, N4BP2, ANKRD6, SHPRH, ENAH, MMS22L, ZNF404, CXADR, UBE2W, TBL1XR1, ZBTB37, HBS1L, OLA1P3, CBX5, ZBTB8B, SKIDA1, ZNF66,
RP11-646I6.3, ZNF519, RFX3, ZNF626, ZNF451, RCN2, ZNF724, TAC1, HELLS, MRPL42, HNRNPDL, ZNF329, ZNF431, RP11-455G16.1, FNBP1L, WNK3, DIP2C-AS1, CCNG1, ZNF260, MARCHF7, EFCAB3, ZNF93, EIF4E, WTAP, CEP290,
CFAP69, ZNF100, EEF1B2P5, WSB1, ZNF738, NKAIN2, ZNF397, AL365202.1, MTF2, ZNF91, VBP1, ZNF675, ZNF542P, KCNV1, INTU, CFAP97D1, ZNF8, ASB3, RP5-1000K24.2, FGF13, RP1-76C18.1, TCF23, XRCC2, RBM25, ZNF334,
RP11-153M7.3, ODF2L, ZNF471, HTN1, CCDC90B, FSIP2, ZNF826P, RIOK2, PCDHA4, FZD3, ZNF254, ZNF124, NREP, ZNF426, AP006285.1, AP006285.2, RPAP2, ATP1A4, TIGD1, INSL6, ZNF625, PGAP1, ATRX, SPDYE11, ZNF286A,
ZNF326, CCDC30, PHIP, RNFT2, ZNF814, AP4S1, TMEM169, FLVCR1, ZNF570, MORF4L1, CNOT7, AP002962.1, TET1, ZNF730, PDE6A, RANBP17, ASPA, ZNF486, CCDC150, CEP112, OFCC1, USHBP1, SRSF3, ZNF121, AKAP5,
ACVR2A, PPIP5K2, SANBR, ZNF286B, NAE1, POU5F2, ZNF713, LINC02210, SMAD2, MCF2L2, RSPRY1, TIA1, RP4-635E18.9, CHD7, SKA2, PAAF1, CTC-359D24.3, LDHAL6CP, CTC-281F24.3, ZNF347, KLHL23, BARD1, RP11-762H8.2, NXNL2, YWHAQP5,
ZNF677, PKD1L2, RP11-307A17.2, FRK, ZNF548, PCDHB2, LHFPL5, TRIM59, PLEKHA5, ZNF667, MYEF2, FAM228B, ZNF793, ZNF280D, HMGB1, CCDC169, ZDHHC15, DCUN1D4, FAM117B, C2orf92, SOX11, AC156455.2, ZNF84, DNAH7, CERS5,
ARHGAP28, SLC22A25, RBBP4, DTWD1, HCAR1, PACRGL, PIAS1, IPO5P1, ZNF195, ZNF780B, RP11-551L14.4, ARID2, ORC3, ZIC2, ZNF430, FOXL2NB, CTD-2554C21.2, C2orf81, UBE2V2, ADAMTSL3, PRDM7, TLK1, C17orf75, HDAC2, PRDM5,
SEC14L6, N4BP2L2, ZNF850, TEX35, PCDHA9, SSBP2, RP11-10O17.1, AC008565.1, FAM227A, DCLRE1C, ZNF557, TCTN1, ZNF85, UBLCP1, SAR1A, ZNF99, CTD-2311M21.2, MEIOC, CRYZL1, PGBD2, ZNF660, KAT6B, ZNF470, SPDYE9, USP3,
ARRDC3, TMSB15A, USP49, NHSL1, SBNO1, TMC2, TRIM73, ZNF785, ADD2, SUMO2, MYCBPAP, SLC39A10, VRK1, DHX36, SLX4IP, FAM47E, GNPDA2, AC011043.1, CATIP, CTD-2651B20.4, STMN1, RP11-611L7.2, CREB1, NFYB, ORC4,
PTCHD1, ZC2HC1A, RIC3, AC016712.1, GPRASP3, THUMPD1, HMBOX1, ZNF442, IFT81, ZNF253, ZNF273, HTN3, CFAP92, SUMO1, DPYSL2, STXBP4, ZNF891, P2RX5-TAX1BP3, CCDC38, ZNF568, UBXN2A, ZNF674, ZBED11, PCYT1B, RP11-124L9.1,
RP1-161N10.1, FBXO27, CIMIP5, TEX9, ZNF620, ACTG1P17, CEACAM22P, CTC-260E6.9, SUGT1, RP11-308D16.2, CHD9, C1orf167, ZNF670-ZNF695, STRC, MPV17L, CRYBB2P1, CCDC122, GYG2P1, BCAS2, USP33, TRA2A, HNRNPH1, SMIM31, NAA16, FAM221A
